regulation of programmed cell death
Homo sapiens, Harmonizome dataset GO Biological Process Annotations 2015

Any process that modulates the frequency, rate or extent of programmed cell death, cell death resulting from activation of endogenous cellular processes. (Gene Ontology, GO_0043067)

Link: http://amigo.geneontology.org/amigo/term/GO:0043067
Set type: biological process

Genes (1320):
MGMT, SOCS2, EYA1, TRIAP1, SEPTIN4, EDNRA, GHRL, CTTN, ASCL1, FGD4, IGFBP3, ICAM1, TP53, SHQ1, PTGIS, CASP4, PRAMEF16, IRF5, FGF8, TOP2A, UCP2, GADD45B, AURKA, BARD1, PALB2,
CIDEC, PLK2, DLG5, BCL11B, MOAP1, IL6, SETX, CASP7, BMP5, PCID2, FAS, NAA35, CYLD, PDCD5, LCMT1, FABP1, BAG3, UBE2B, LEP, NME3, HYAL2, KIF14, SRA1, ATG5, NACC2,
MADD, CHST11, ARHGEF17, UNC5B, PSMA5, TRIM35, CTSH, TNFRSF12A, TPD52L1, CDKN1B, AIFM2, EGR2, CRIPTO, UNC5C, SERPINB9, SERPINB13, MEIS3, G0S2, SIRT2, MAP3K11, NOS3, ZNF205, OBSCN, IGBP1, MTCH1,
ADAMTS20, CXCL12, PLCG2, ARHGEF18, PDK4, RAD9A, INTS1, DUSP1, TRAF4, TERT, ARF4, SFRP4, KCNIP3, TMC8, CD40LG, SUDS3, AGT, ING2, DDAH2, FOXB1, SLC9A1, LCK, NAA16, HMGCR, DNAJC5,
BMP4, PPID, PSMD4, PSMD12, IL11, PSMD14, NME5, TRAF3, NAT8B, CITED1, WFS1, ADCYAP1, DHCR24, IFNG, SYNGAP1, IRF7, CITED2, TBX3, PPARGC1A, MSTN, ATF4, RXFP2, KNG1, CASP1, GPRASP3,
BDNF, PF4, TMBIM6, TNFSF18, IFIH1, DIABLO, PPT1, PLEKHG5, FASLG, IRS2, GZMB, TIAM1, GDF3, GAS6, CCL3, PAWR, FGB, INSL6, IFT57, PRKCG, MDK, CAST, SOX2, HDAC6, TNFRSF8,
IL6ST, HDAC3, GLI3, TNIP2, SIX1, PSMB4, REST, PSMA1, YWHAB, RNF7, WRN, RPS6, ACVR1, F2R, CASP12, GABRA5, GABRB3, MNDA, PPARG, HTRA2, UTP11, NAE1, PIM2, GPER1, INCA1,
ITGB1, THBS1, SRPK2, HMOX1, NFKBIA, INHBC, INSL3, MAD2L1, PLAGL2, MMP9, RGCC, TWIST1, MERTK, NANOS3, MAP3K20, DYNLL1, NLRP12, AR, EIF2AK3, ANGPT4, BMF, BCL2, CAMK2B, MAP3K7, CCL21,
MAP3K10, IL24, GAS1, CDC42, HDAC2, VDAC2, TXNIP, BMP8A, ACAA2, ADAMTSL4, ERCC5, BCL2L11, RRM2B, CPEB4, ADNP, MAEA, ZBTB16, UBA52, GRIN1, TNFRSF10D, FGF4, HMGN5, PRDX5, KANK2, RBM5,
IKZF3, TLE5, FBH1, TNFSF14, PA2G4, HIGD1A, MYDGF, NEXN, AKT1, PROP1, B4GALT1, ACTN1, DAXX, TFPT, SELENOS, NR3C1, TLR3, POR, PDPK1, MAP2K6, TNFRSF6B, PSMD9, FOXC1, YWHAE, UBE2M,
SIGLEC1, SMAD3, PRDX3, PLK3, BCL6, BMPR1B, APOH, BLM, ITGA6, GPLD1, APBB2, CHD8, HCK, MUL1, URI1, FZD3, PRKAA1, KLF11, PSMC3, TFAP2D, ISL1, EGLN3, KALRN, SMO, BCAR1,
HSPD1, ZFAND6, GSDME, ASIC2, SNCA, MAPK8IP1, DAD1, CCL2, ALX3, CACNA1A, PHLDA3, TNFAIP3, BCL10, MDM2, FFAR4, PSMB2, DDX3X, INHBE, P2RX7, CASP8, MYOCD, TNFRSF25, BAD, SRC, DDIT3,
ING5, BCL3, PRNP, SKIL, IL12B, TYRO3, RRN3, FADD, LRP6, GDNF, LTA, HERPUD1, EEF1A2, UBC, DNAJC3, BMP10, MAGED1, SIAH1, MAPK9, PRAMEF1, STK26, APPL1, CARD10, JMY, KRT18,
SIAH2, AREL1, GADD45G, GDF6, PTGFR, VEGFA, PDE1A, ANXA4, IKBKG, COA8, MED1, ARHGEF12, CXCR2, CFDP1, NFKB1, MYO18A, FAIM2, NODAL, SKP2, ADM, GDF7, DEPTOR, ANKRD13C, ACTN2, MSX1,
USP47, TRIM24, NOD2, ATOH1, FNDC1, TEK, AATF, RIPK2, ALOX12, ZC3HC1, PIDD1, SOX8, CFLAR, DCPS, DDX19A, RAPSN, MSH2, LGALS3, HSPB1, WT1, FOXP1, ATAD3A, SLC40A1, BOK, TEX11,
NPY5R, DNAJA1, CAMK1D, MUSK, STAR, DDX20, SOX9, DHRS2, PTK2, CARD9, MELK, PAX7, CD248, PIAS4, GATA6, MALT1, TNF, PRKDC, APBB1, FGFR3, BIRC8, RELA, LTBR, SLC25A4, YWHAQ,
ING3, NTRK1, AGAP2, TRIO, GPAM, PSMD10, ARHGEF16, NOD1, YBX3, BUB1, RIPK3, MEF2C, GOLPH3, DAP, FEM1B, RACK1, ZMAT3, MAP3K9, GDF1, CARD11, UBD, TLE1, CTH, GSK3A, TRIM39,
P2RX1, C1QBP, BCL2L13, ADAR, PHIP, ACTN3, RARB, TGFB1, CTLA4, AGRN, PYCARD, DFFA, MYD88, GRK5, PSMD5, CSF2, PELI3, STK17B, G2E3, PDCD6, PML, PIK3CG, WNT5A, PRMT2, BMP7,
FCER1G, TNFRSF10A, LPAR1, BAG1, MAP3K5, NOG, XRCC2, SIN3A, PRKCQ, SYCP2, OSGIN1, TSPO, DBH, PSENEN, TP53INP1, ARHGEF9, IL4, PTRH2, CLCF1, SPOP, ADA, PRAMEF17, IL10, ARRB2, WNT7A,
DEDD, IDO1, MECOM, RET, ATF5, ADAM17, IL7, UMODL1, PAX4, CD59, TOX3, TGFB3, TIGAR, PAK5, TNFAIP8, DDIAS, PSMF1, UCN, DNAJB6, RNPS1, ITGA5, VNN1, DAPK3, CSTB, TBX1,
LEFTY2, VCP, NQO1, GPI, RASGRF2, DUSP6, NTF4, TNFSF15, LIG4, LYN, SOCS3, NLE1, CBL, FNIP1, MAP4K4, BRAF, CDK5R1, MPV17L, TWIST2, GDF15, BMP2, BCL2L2, DDB1, LAMTOR5, SOS2,
ANP32B, FAP, AURKB, BEX2, HIF1A, PSMD8, BCL2L1, MUC1, NAT8, TIMP1, ALDH1A3, ARHGAP4, PRAMEF15, KLF4, ARHGEF6, BIN1, SOS1, UBE2V2, CLN3, PSMA3, GNRH1, IP6K2, PSMB10, TAF9B, ZSWIM2,
ARAF, THOC6, AKAP13, NES, NLRC4, HCAR2, SIX4, DAB2, PARL, USP17L2, FLCN, ATP7A, SDF2L1, SNAI2, HOXA5, AMIGO2, CIDEB, CDC34, EDN1, FIGNL1, CALR, BNIP1, ID1, NKX2-5, GDF10,
PIP, SFN, STAT1, IL20RA, ARL6IP5, HOXA13, NONO, ST20, TBX5, AXL, OGG1, WNT11, UACA, CDK1, PLK1, PAFAH2, PSMA4, RSL1D1, PSMB3, TNFSF10, SRPX, STAT5A, SAP18, CD3E, TMF1,
GCLC, SEMA5A, UBQLN1, IFIT2, PRAMEF22, ALK, SLC35F6, FCMR, PSMA2, HRG, TGFBR1, RASSF6, BECN1, SIRT1, HIGD2A, NOTCH1, SGK1, CLU, DNM1L, SCRT2, ACTC1, ID3, MAL, CAT, FOXC2,
RPS27L, BTG1, ACTN4, HRK, RAF1, RORC, CDKN2A, CASP2, STAT3, CASP3, API5, WWOX, PSMG2, PRKN, WNT3A, FOSL1, GDF11, CLIP3, NAA15, BRMS1, PPP3R1, TNFRSF10B, IL1B, NAIP, CIB1,
RASA1, GRINA, IGF2R, LGMN, BMP6, ERCC3, BIRC5, IL31RA, HMGB1, TP63, GADD45A, ING4, PDILT, FAF1, TCF7L2, CEACAM5, GPX1, ERBB3, EGLN2, EI24, PIK3CA, FXN, SCG2, SQSTM1, HAND2,
FGF10, BAG5, BMP3, PSMC5, ALX4, ARHGEF7, PRKCZ, IFI6, S100B, NMT1, NPM1, NGFR, CYCS, NUAK2, UNG, GABRB2, HTR2B, ANGPTL4, ALB, BIRC6, STK40, CCR7, BMP15, PRKCA, NOS1AP,
GCM2, BDKRB2, AKR1C3, XRCC4, CARD16, MEN1, SYCE3, DCUN1D3, ZNF16, BCAP31, PLAUR, HYOU1, RAPGEF2, HPN, ADRB1, CIAPIN1, KDM2B, PSMD2, TRAF6, SLC25A27, SUPV3L1, CASP10, NFE2L2, GRIK5, PSMD3,
RHOB, ATM, CASP14, KRIT1, OLFM4, NRBP2, RPS27A, HSPA9, BEX3, ATG7, PNMA1, RUNX3, PSME3, ABL1, GDF9, RBCK1, CCAR2, ARHGEF3, NET1, PDIA2, SCX, NUP62, MPO, KIFAP3, ADAM8,
TMEM161A, HGF, CDKN2D, CD38, BAG4, LIMS1, AKT1S1, JAK2, YWHAZ, FBXW7, APH1B, NCSTN, MECP2, CTSB, HSPE1, ATP5IF1, TGFB2, S100A9, MNT, DAB2IP, ABR, PROKR1, TOPORS, PPP3CC, ANGPT1,
RTN4, C5AR1, DICER1, CD3G, APIP, PLA2G6, FRZB, FHL2, TAF9, CSRNP3, RPS6KA2, CBX4, ACKR3, PDX1, HRAS, TP73, MNAT1, FRS2, PSME4, RB1CC1, LIMS2, NOX4, CD44, PSMB8, ELL3,
CCL5, ARHGDIA, MAP2K4, TGM2, PDGFRB, XBP1, AARS1, ITGB3BP, PRAMEF6, WNK3, S100A8, MCL1, BIK, TXNDC5, PCGF2, PNMA3, KDR, IVNS1ABP, PAX8, CLN8, BIRC3, DELE1, ITSN1, ARHGEF11, BCL2L12,
TSC22D1, CDKN1A, XDH, NCF2, IGF1, INHA, TRAP1, DCC, ITGA1, STAMBP, PRLR, STIL, PSMC6, SERPINB2, KRAS, BNIP2, SHH, HDAC1, PARK7, VIL1, CARD8, CDK5, HIP1, TRIM2, SCIN,
YWHAG, TRADD, DOCK8, TIAM2, PIM3, FKBP8, BRCA1, NCK1, UNC5A, SERPINE1, ANKRD1, AVP, HMGA2, CFL1, OXR1, CNTF, VAV3, ABL2, BTG2, MET, WNT9A, NCOA1, SOX7, MAPK8, CREB3,
BTK, PRKCI, SCRIB, RFFL, NSMAF, CSNK2A1, ARNT2, RPS6KA3, PPP2R1A, ARHGAP10, HSP90B1, NGF, PRAMEF2, ACVR1C, DLX1, APOE, NOL3, INHBA, BTC, ROCK1, EGR3, SLC25A5, SPHK2, PSMC4, CREB3L1,
TSC22D3, LTF, LHX4, PPP1CA, TNFRSF1A, RHBDD1, ELAPOR1, APC, LGALS1, CAV1, NTSR1, CTSC, BAG6, SP100, GLO1, OSM, NEFL, ADORA1, NGEF, PTEN, GREM1, APAF1, HSP90AB1, LGALS16, SERINC3,
TMEM102, CX3CL1, GZMA, KCNMA1, PSMD6, MDM4, BIRC7, SOD1, NRP1, DYNAP, CLEC5A, STK4, IFIT3, G6PD, PSMB9, BCLAF1, FGD2, SKI, HIPK3, LILRB1, SFRP2, ALKBH1, BFAR, SAV1, NSMF,
PROK2, NCKAP1L, FLT3, CTNNB1, SLIT2, VDR, NME1, CIDEA, PDIA3, BAK1, LRP1, PLAC8, PSMA8, CTNNA1, CASP8AP2, ADIPOQ, GRM4, PIK3R1, SFPQ, FYN, PSMB6, SNAI1, KLHL20, CRYAB, FAM162A,
CARD17P, IRAK1, MCF2, FGD3, SMPD1, IFI27, CD274, GCLM, CCNG1, ZPR1, CX3CR1, NAA38, PKHD1, PHLDA1, CARD6, INHBB, NLRP2, TAX1BP1, PSMD1, SON, MAPK7, DHODH, SIGMAR1, ARRB1, COL2A1,
PSEN1, MCF2L, NEURL1, ZC3H8, NUPR1, ASNS, ITM2C, DNAJA3, IER3IP1, GDF5, CNTFR, NKX3-2, ANXA1, PSMD13, HTATIP2, ADCY10, PSMD11, AIPL1, MLLT11, NOX1, RPS3A, RIPK1, FGA, FMN2, PSMA7,
TRAF1, PPARD, PSMB11, PLEKHG2, PDCD2, ITCH, LTK, OSR1, TCP1, DAPK2, NLRP1, CASP9, SEMA4D, SCT, NOC2L, LRP5, GATA3, PSEN2, CEBPB, SLC46A2, DPEP1, KDM1A, YAP1, STAT5B, EGR4,
CD74, AIFM1, NKX3-1, NFATC4, IL13, FLNA, IL1A, CRLF1, GSN, HNF1B, DIP2A, ITGAV, NIBAN2, MAP2K7, DRAXIN, AZU1, PDE3A, ZMYND11, WNT10B, MT3, MIF, ACER2, ANO6, BCL2L10, JAK3,
STEAP3, VAV2, AIF1, HEY2, RAMP2, RAG1, CORO1A, PROC, CTNNBL1, LEFTY1, GATA1, BNIP3, TRAF7, FBXO10, SPRY2, SARM1, THRA, STRADB, PCNT, SENP1, SMAD6, E2F1, EIF2AK2, IL2, SPHK1,
NR2E1, KITLG, WNT4, RARG, SOD2, CARD18, YWHAH, DAPK1, SNCB, CAPN10, NLRP3, SMAD1, PSMC2, FIS1, NOTCH2, CDK4, P4HB, BMP8B, PDCD1, SOX4, FAIM, TPT1, GAL, HSPA5, AHI1,
HSH2D, PPP2R1B, LHX3, PPM1F, RPS3, GLS2, LMNA, MYBBP1A, NEUROD1, MYC, CCN2, PTGS2, RPS6KA1, DLC1, NHERF1, IHH, CDH1, ZNF346, INS, OPA1, PTK2B, FGG, NME4, AQP1, AAMDC,
BAX, NTRK2, POU3F4, MRTFA, HTT, IL2RB, SGMS1, IL19, PRKCD, LRRK2, NKX2-6, GSK3B, ESR1, PSMA6, UBB, GCG, SH3RF1, TRAF2, EDNRB, NFKBID, COL4A3, BNIP3L, PDCD10, HMGB2, EPHA7,
TRAF5, STX4, F3, COMP, AGTR2, MFF, PAX2, SOX10, PAK3, NDUFA13, ZNF268, PSMB5, PSMB1, TFAP2A, PINK1, NDUFS3, CRADD, CARD14, GDF2, SERBP1, AMBRA1, DNM2, GRK1, NDNF, IGF1R,
PLEKHF1, ZNF622, PSMB7, RPS6KB1, XIAP, ANXA5, SFRP1, PRAME, DYNLL2, ILK, TNFRSF18, PSME1, BARHL1, PDCD7, TFAP2B, CD27, RNF34, CHL1, MAEL, CCN1, PTPA, TNFRSF4, KIT, TGFA, TRIM32,
TRPS1, PRELID1, GFRAL, IER3, CASP5, ENDOG, BCL2L14, IL1RN, STK17A, ECT2, VAV1, NTF3, CAPN3, PMAIP1, NR4A3, MIEN1, CYP1B1, MICAL1, IFNB1, GRIK2, SPDEF, NF1, STXBP1, PNMA2, BID,
HIPK2, PCSK9, FOXO3, RBM25, FGD1, PSMD7, PRKAA2, MSX2, EEF1E1, PRKCH, PRKRA, STK3, ROBO1, MARK4, POU3F3, PXT1, PNMA5, NR4A2, EGFR, RARA, FLT4, PAK2, GSTP1, EGR1, COL18A1,
GRIN2A, NRAS, AVEN, CD40, PGAP2, CAMK2A, TFAP4, CNR1, BCL2A1, TMBIM4, HAX1, FOXL2, ZNF385A, CCK, PPIF, BIRC2, IKBKB, JUN, APH1A, PIM1, RAC1, DEDD2, MTDH, FOXO1, PHB1,
PRDX2, ARHGEF2, SYVN1, MAP2K5, ALDH1A2, EPO, TFDP1, POU4F1, PSMC1, FGFR1, SET, CCL19, LEF1, VHL, IL12A, GRID2, VIP, TMBIM1, PSME2, PEA15
